Organism: Mus musculus
Source: Alliance of Genome Resources disease annotations
Evidence codes: IEA electronic annotation; TAS traceable author statement

Associated genes (1):
- Lrp2 (low density lipoprotein receptor-related protein 2): implicated via orthology, IEA based on LRP2 (Hsa) | implicated, TAS (Lrp2<m267Asp>) PMID:20653565

Disease: Donnai-Barrow syndrome
A syndrome that is characterized by facial and ocular abnormalities, sensorineural hearing loss, agenesis of the corpus callosum, variable intellectual disability, and proteinuria that has material basis in homozygous or compound heterozygous mutation in the LDL receptor related protein 2 gene (LRP2) on chromosome 2q31.
Identifier: DOID:0090144
Synonyms: DBS-FOAR syndrome; diaphragmatic hernia, exomphalos, absent corpus callosum, hypertelorism, myopia, and sensorineural deafness; diaphragmatic hernia, exomphalos, absent corpus callosum, hypertelorism, myopia, sensorineural deafness, and proteinuria; diaphragmatic hernia-exomphalos-corpus callosum agenesis; diaphragmatic hernia-exomphalos-hypertelorism syndrome; diaphragmatic hernia-hypertelorism-myopia-deafness syndrome
Parent terms: is a autosomal recessive disease; is a sensorineural hearing loss; is a myopia; is a syndrome; is a congenital diaphragmatic hernia; is a renal tubular transport disease; is a proteinuria; is a Agenesis of Corpus Callosum
